# establishment of skin barrier

Organism: Danio rerio
Source: Gene Ontology annotations
Aspect: biological process
Evidence codes: IEA electronic annotation; IMP mutant phenotype

Establishment of the epithelial barrier, the functional barrier in the skin that limits its permeability.

Genes annotated directly (5):
- popdc1 (popeye domain cAMP effector 1): acts upstream of or within, IMP PMID:23019331
- pleca (plectin a): involved in, IEA
- dspb (desmoplakin b): involved in, IMP PMID:29522173; IEA
- dspa (desmoplakin a): involved in, IMP PMID:29522173; IEA
- plecb (plectin b): involved in, IEA

Identifier: GO:0061436
Parent terms: is a skin epidermis development
